Organism: Homo sapiens
Source: Harmonizome dataset CTD Gene-Chemical Interactions
Set type: chemical
Association: gene-chemical associations by manual literature curation
Measurement: association by literature curation

Genes (26):
CXCL8, TLR4, CXCL10, CCL5, IL1R1, IL10, CD14, IL18, CD86, PYCARD, NLRP3, CCL3, CD1A, TFRC, CCL4, IL6, IL1RN, IL4, CSF2, CD80, CCL2, IL1B, CASP1, CCR7, IL2,
MYD88

Gene set: Alum Compounds
Link: http://ctdbase.org/detail.go?type=chem&acc=D000534
